Organism: Mus musculus
Source: singleCellBase
Tissue: Muscle

Markers, PMID 30890574 (4):
Des, Myod1, Myf5, Vcam1

Markers, PMID 30890574 (1):
- Vcam1 (vascular cell adhesion molecule 1)

Cell type: Stem cells, Muscle
Subtypes: Skeletal muscle stem cells
Papers: Single cell analysis of adult Mouse skeletal muscle stem cells in homeostatic and regenerative conditions
